Organism: Homo sapiens
Source: Gene Ontology annotations
Aspect: biological process
Evidence codes: IBA biological aspect of ancestor; IDA direct assay; IEA electronic annotation

Genes annotated directly (2):
- ARPIN (actin related protein 2/3 complex inhibitor): involved in, IDA PMID:24132237; IEA; IBA
- CORO1A (coronin 1A): involved in, IDA PMID:17442961

Further genes annotated to more specific terms (7):
CORO1B, CTNNA2, DNAI3, GMFB, GMFG, HIP1R, PICK1

GO term: negative regulation of actin nucleation
Any process that stops, prevents, or reduces the frequency, rate or extent of actin nucleation, the initial step in the formation of an actin filament in which actin monomers combine to form a new filament.
Identifier: GO:0051126
Synonyms: down regulation of actin nucleation; down-regulation of actin nucleation; downregulation of actin nucleation
Parent terms: is a regulation of actin nucleation; is a negative regulation of cytoskeleton organization; is a negative regulation of supramolecular fiber organization
Regulates: negatively regulates actin nucleation
Child terms with annotated genes: negative regulation of Arp2/3 complex-mediated actin nucleation (7)
